Organism: Xenopus tropicalis
Source: Alliance of Genome Resources disease annotations
Evidence codes: IEA electronic annotation

Associated genes (1):
- grin1 (glutamate ionotropic receptor NMDA type subunit 1): implicated via orthology, IEA based on GRIN1 (Hsa)

Disease: autosomal recessive neurodevelopmental disorder with or without hyperkinetic movements and seizures
An autosomal recessive intellectual developmental disorder characterized by severely delayed psychomotor development, severely impaired intellectual development, and involuntary movements, including stereotypic movements, spasticity, and dystonia that has material basis in homozygous mutation in the GRIN1 gene on chromosome 9q34.
Identifier: DOID:0070739
Synonyms: autosomal recessive neurodevelopmental disorder with or without hyperkinetic movements and seizures; NDHMSR; Neurodevelopmental Disorder with or without Hyperkinetic Movements and Seizures, Autosomal Recessive
Parent terms: is a autosomal recessive intellectual developmental disorder
